X-Linked Emery-Dreifuss Muscular Dystrophy
Homo sapiens, DisGeNET, all sources

UMLS: C0751337
Class: Disease or Syndrome

Score 0.3 or more (7):
- EMD (emerin)
- MYH7 (myosin heavy chain 7)
- LMNA (lamin A/C)
- FHL1 (four and a half LIM domains 1)
- SYNE2 (spectrin repeat containing nuclear envelope protein 2)
- SYNE1 (spectrin repeat containing nuclear envelope protein 1)
- TMEM43 (transmembrane protein 43)

Score below 0.1, mostly text-mined (13):
GCY, ANPEP, AR, COX8A, HSPA8, ST14, TRAF3, VCP, TRIM32, LEMD3, TOR1AIP1, CAND1, LRRC7
